Transcription factor: MAZ (MYC associated zinc finger protein)
Species: Homo sapiens
Database: ChEA3 tissue library, hematopoietic
Content: genes co-expressed with the factor in samples of this tissue

Co-expressed genes (300):
FBXL19, KHSRP, U2AF2, TRIM28, PRRC2A, ZNF768, NELFB, PPP6R1, PTBP1, MTA1, TRAF7, SF3A2, SENP3, HNRNPL, HNRNPUL1, TELO2, MTA2, HDGF, ATXN2L, SCAF1, ZBTB12, PRR12, DCAF15, HNRNPUL2-BSCL2, PRPF19,
LMNB2, EIF4G1, AKT1, NEURL4, GANAB, RALY, ILF3, LMNB1, SCRIB, PSMD3, ARHGDIA, ANAPC2, KLF16, EEF2, ZNF598, DAZAP1, H2AX, NOP9, APH1A, INTS1, ERF, UBTF, EIF5A, KDM5C, BAG6,
NACC1, CIC, CSNK1G2, ACTN4, RAVER1, PKN1, SREBF2, ARHGEF2, CALM3, LRFN4, PFKL, CEP131, USP5, ZNF777, NDOR1, SBF1, SART1, GNB1, ATAD3A, DDX54, SRRT, CLUH, INPPL1, WDR5, CAPN15,
DNM2, IDH2, SDF4, EIF4H, PIEZO1, TSC22D4, SEC61A1, TTLL12, CCAR2, CNOT3, CCDC106, POLR2A, GRK2, KIFC1, RPS2, DGKZ, HNRNPK, RBM42, MYH9, HCFC1, HNRNPUL2, PHRF1, HMGA1, CHTF8, GSK3A,
SH3BP5L, LRP5, RP11-958N24.1, CALR, MGAT4B, CHERP, PPP1R9B, SF3A1, HIRA, UPF1, UBE2M, TNRC18, CENPB, BLTP2, LRRC59, PCYT2, INO80E, YKT6, REXO1, NRROS, KCNAB2, SNRNP70, YBX1, PCNX3, PBX2,
NUP210, ZNF865, HNRNPA0, TMEM259, SURF4, CAPN1, GRAMD4, FASN, NOP53, ATXN7L3, CLCN7, TLE5, HSF1, RCC2, BTBD2, HNRNPM, UBA1, RAB35, EIF4A1, AC005943.2, CTC-281F24.5, AP3D1, USP19, PCBP1, SRRM2,
CARM1, TACC3, SPINDOC, SMARCB1, NUMA1, ABHD16B, FUS, ESRRA, UNC13D, TLN1, FZR1, DOT1L, GNB2, AP1B1, CFL1, TMEM102, CLPTM1, ZC3H7B, WDTC1, RP11-343C2.11, DGCR2, PPAN-P2RY11, RPS2P5, SUN2, SND1,
MCM2, MARK2, SMG5, RP11-1212A22.1, SCYL1, ACTG1, MAF1, ATP2A2, KMT2D, SPN, TMEM250, PKD1P1, DPP7, ACIN1, SSBP4, TUBB, SLC4A2, ATP2A3, SSRP1, ZDHHC8, CPSF1, EIF3B, SREBF1, RAI1, SLC52A2,
MLC1, LSM14B, IRAK1, ZNF646, CSK, ELK1, FLNA, SF1, NSMF, VARS1, UBALD1, CHPF2, CHD3, RECQL4, ATP1A1, RPL7A, MOGS, ZNF316, IMPDH1, RPL23AP42, RAC3, FURIN, LMF2, LYL1, YWHAG,
TAOK2, SMARCA4, RAB40C, NUCB1, P4HB, ABHD17A, RPS24, PFN1, CLASRP, DYNLL2, ZNF219, RPL11, ESYT1, TBC1D9B, NCOR2, SMARCD2, BOP1, FADS2, PKM, RANGAP1, SYMPK, GRK6, USP20, MSN, MTSS2,
RAB5C, UBE2S, ATP13A1, PPP1R12C, DDB1, PCSK4, ISY1-RAB43, GATAD2A, FBRSL1, DNAJC5, RPS17, FAM78A, CLSTN1, LRRC45, USF2, CICP14, POM121, ZNF787, SRCAP, RPL6, RASGRP2, LSS, PNPLA6, ARFGAP1, GNAI2,
HYOU1, LAMP1, TTYH3, VCP, SMARCD1, TOMM40, CPSF7, RPL28, TYMS, FKBP4, SLC2A4RG, HDAC10, GLYR1, PAQR4, ARHGAP33, WDR82, DVL1, SLC38A10, PGAP6, PLXND1, PPP3R1, TMEM129, ATN1, KLHDC3, GTF2H4
